GO term: cornified envelope
Species: Mus musculus
Database: Gene Ontology annotations
Description: A type of plasma membrane that has been modified through addition of distinct intracellular and extracellular components, including ceramide, found in cornifying epithelial cells (corneocytes).
Identifier: GO:0001533
Parent terms: is a plasma membrane
Aspect: cellular component
Evidence codes: IBA biological aspect of ancestor; IDA direct assay; IEA electronic annotation; ISO sequence orthology; ISS sequence or structural similarity; NAS non-traceable author statement; TAS traceable author statement

Genes annotated directly (50):
- Anxa1 (annexin A1): is active in, IDA PMID:26644517 | located in, IEA; ISO
- Anxa2 (annexin A2): is active in, IDA PMID:26644517 | located in, IEA
- Capn1 (calpain 1): is active in, IDA PMID:26644517
- Casp14 (caspase 14): is active in, IDA PMID:26644517
- Cnfn (cornifelin): is active in, IBA | located in, IEA; ISO PMID:15147942
- Cst6 (cystatin E/M): located in, IDA PMID:12393798
- Cysrt1 (cysteine rich tail 1): located in, ISS; IEA; ISO
- Dsp (desmoplakin): located in, IEA; ISO
- Evpl (envoplakin): is active in, IDA PMID:26644517 | located in, IEA; ISO
- Flg (filaggrin): is active in, IDA PMID:26644517 | located in, IDA PMID:11572870; IDA PMID:21464233
- Flg2 (filaggrin family member 2): is active in, IDA PMID:26644517; IBA | located in, IEA
- Hrnr (hornerin): is active in, IDA PMID:26644517; IBA | located in, IDA PMID:11572870; IEA; ISO
- Hspb1 (heat shock protein family B (small) member 1): is active in, IDA PMID:26644517
- Ivl (involucrin): located in, IDA (part of elbow skin) PMID:11698679; IEA; ISO
- Jup (junction plakoglobin): is active in, IDA PMID:26644517
- Kazn (kazrin, periplakin interacting protein): located in, IEA; ISO PMID:15337775
- Klk6 (kallikrein related-peptidase 6): is active in, IDA PMID:26644517
- Klk7 (kallikrein related-peptidase 7 (chymotryptic, stratum corneum)): is active in, IDA PMID:26644517
- Krt1 (keratin 1): is active in, IDA PMID:26644517 | located in, IEA; ISO
- Krt10 (keratin 10): is active in, IDA PMID:26644517 | located in, ISO
- Krt14 (keratin 14): is active in, IDA PMID:26644517
- Krt16 (keratin 16): is active in, IDA PMID:26644517
- Krt17 (keratin 17): is active in, IDA PMID:26644517
- Krt2 (keratin 2): located in, IEA; ISO
- Krt5 (keratin 5): is active in, IDA PMID:26644517
- Krt75 (keratin 75): is active in, IDA PMID:26644517
- Krt77 (keratin 77): is active in, IDA PMID:26644517
- Krt78 (keratin 78): is active in, IDA PMID:26644517
- Lce1d (late cornified envelope 1D): located in, IDA (part of keratinocyte; part of elbow skin) PMID:11698679; IDA (part of keratinocyte; part of epidermis granular layer) PMID:11698679; ISO PMID:11698679
- Lgals3 (lectin, galactose binding, soluble 3): is active in, IDA PMID:26644517
- Lgals7 (lectin, galactose binding, soluble 7): is active in, IDA PMID:26644517
- Loricrin (loricrin cornified envelope precursor protein): is active in, IDA PMID:26644517 | located in, IDA PMID:14673151; IDA PMID:2190691; IDA PMID:21930775; IDA PMID:37115925; 2 more
- Nucleolin (nucleolin multifunctional protein): is active in, IDA PMID:26644517
- Pkp1 (plakophilin 1): is active in, IDA PMID:26644517 | located in, IEA
- Pkp3 (plakophilin 3): is active in, IDA PMID:26644517 | located in, IEA
- Ppl (periplakin): is active in, IDA PMID:26644517 | located in, IEA
- Rptn (repetin): is active in, IBA | located in, IDA PMID:14673151
- S100a9 (S100 calcium binding protein A9 (calgranulin B)): is active in, IDA PMID:26644517
- Serpinb12 (serine (or cysteine) peptidase inhibitor, clade B (ovalbumin), member 12): is active in, IDA PMID:26644517
- Serpinb2 (serine (or cysteine) peptidase inhibitor, clade B, member 2): is active in, IDA PMID:26644517
- Serpinb5 (serine (or cysteine) peptidase inhibitor, clade B, member 5): is active in, IDA PMID:26644517
- Sprr1b (small proline-rich protein 1B): located in, TAS PMID:9931436; ISO
- Sprr2b (small proline-rich protein 2B): located in, NAS PMID:8325635; IEA
- Sprr2d (small proline-rich protein 2D): located in, NAS PMID:8325635; IEA; ISO
- Sprr2e (small proline-rich protein 2E): located in, NAS PMID:8325635; IEA; ISO
- Sprr2f (small proline-rich protein 2F): located in, NAS PMID:8325635; IEA
- Sprr2h (small proline-rich protein 2H): located in, NAS PMID:8325635; IEA
- Sprr2i (small proline-rich protein 2I): located in, NAS PMID:8325635; IEA; ISO
- Sprr2k (small proline-rich protein 2K): located in, NAS PMID:8325635; IEA
- Tgm3 (transglutaminase 3, E polypeptide): located in, TAS PMID:15740639

Genes annotated directly: located in, ISO (12):
Stfa2l1, Cstdc4, Csta2, Stfa3, Sprr1a, Stfa1, Efr3a, Cstdc5, Cstdc6, Csta3, Csta1, Stfa2

Genes annotated directly: located in, IEA (4):
- Cdsn (corneodesmosin)
- Sprr2a1 (small proline-rich protein 2A1)
- Tchh (trichohyalin)
- Sprr2a3 (small proline-rich protein 2A3)
